Organism: Mus musculus
Source: Gene Ontology annotations
Aspect: biological process
Evidence codes: IEA electronic annotation; ISO sequence orthology

Genes annotated directly (1):
- Slc35f2 (solute carrier family 35, member F2): involved in, IEA; ISO

GO term: tRNA queuosine(34) biosynthetic process from salvaged queuine
The chemical reactions and pathways resulting in the formation of tRNA queuosine(34) by salvaging available queuine.
Identifier: GO:0160255
Parent terms: is a tRNA queuosine(34) biosynthetic process
